# retinitis pigmentosa 11

Organism: Xenopus tropicalis
Source: Alliance of Genome Resources disease annotations
Evidence codes: IEA electronic annotation

A retinitis pigmentosa that has material basis in mutation in the PRPF31 gene on chromosome 19q13.

Associated genes (1):
- prpf31 (pre-mRNA processing factor 31): implicated via orthology, IEA based on PRPF31 (Hsa), Prp31 (Dme), Prpf31 (Mmu), prp-31 (Cel)

Identifier: DOID:0110408
Synonyms: PRPF31-related condition; PRPF31-RELATED DISORDERS; RP11
Parent terms: is a autosomal dominant disease; is a retinitis pigmentosa
